# branching involved in lymph vessel morphogenesis

Organism: Sus scrofa
Source: Gene Ontology annotations
Aspect: biological process
Evidence codes: IEA electronic annotation

The process of the coordinated growth and sprouting of lymph vessels giving rise to the organized lymphatic system.

Genes annotated directly (1):
- TIE1 (tyrosine kinase with immunoglobulin like and EGF like domains 1): involved in, IEA

Identifier: GO:0060854
Parent terms: is a branching morphogenesis of an epithelial tube; part of lymphangiogenesis
